# Ndufa4

Organism: Mus musculus
Source: miEAA, NPInter mature

microRNAs (24):
mmu-miR-128-3p, mmu-miR-139-3p, mmu-miR-148a-3p, mmu-miR-15a-3p, mmu-miR-15b-3p, mmu-miR-16-1-3p, mmu-miR-1906, mmu-miR-1907, mmu-miR-195a-5p, mmu-miR-205-5p, mmu-miR-214-3p, mmu-miR-3099-3p, mmu-miR-322-3p, mmu-miR-361-5p, mmu-miR-488-3p, mmu-miR-497a-5p, mmu-miR-503-3p, mmu-miR-677-5p, mmu-miR-693-3p, mmu-miR-743a-3p, mmu-miR-743b-3p, mmu-miR-761, mmu-miR-873a-5p, mmu-miR-875-3p
